Organism: Homo sapiens
Source: Gene Ontology annotations (part 4 of 9)
Aspect: cellular component
Further genes annotated only to more specific terms: 5567
Evidence codes: EXP inferred from experiment; HDA high-throughput direct assay; IBA biological aspect of ancestor; IC inferred by curator; IDA direct assay; IEA electronic annotation; IGI genetic interaction; IMP mutant phenotype; IPI physical interaction; ISO sequence orthology; ISS sequence or structural similarity; NAS non-traceable author statement; TAS traceable author statement

Genes annotated directly, continued:
- IGBP1: located in, NAS PMID:9647778; IEA
- IGF2BP1: is active in, IBA | located in, IDA PMID:17289661; IDA PMID:9891060; IEA
- IGF2BP2: is active in, IBA | located in, IDA PMID:15618018; IEA
- IGF2BP3: is active in, IBA | located in, IDA PMID:9891060; TAS PMID:9891060; IEA
- IGFBP5: located in, EXP PMID:20345844; EXP PMID:26103640; IEA
- IGHMBP2: is active in, IBA | located in, IDA PMID:19299493; IEA
- IKBKB: is active in, IDA PMID:9804806; IBA | located in, EXP PMID:20797629; IEA
- IKBKE: is active in, IDA PMID:12692549; IBA | located in, IDA PMID:20188669; IDA PMID:24882218; IEA
- IKBKG: is active in, IBA | located in, IDA PMID:11113112; IDA PMID:14651848; EXP PMID:24586164; IEA
- IKZF3: located in, IDA PMID:10369681; IDA PMID:17646674; IEA
- IL10RA: located in, EXP PMID:26962683; IEA
- IL15: located in, TAS PMID:10851076; IEA
- IL1A (interleukin 1 alpha): located in, EXP PMID:32272059; IEA
- IL1RAPL1: located in, EXP PMID:12783849; IEA
- IL33: located in, EXP PMID:32272059; IEA | part of, IDA PMID:22215666
- IL36A (interleukin 36 alpha): located in, EXP PMID:32272059; IEA
- IL36B (interleukin 36 beta): located in, EXP PMID:32272059; IEA
- IL36G: located in, EXP PMID:32272059; IEA
- IL36RN: located in, EXP PMID:32272059; IEA
- IL37: located in, IPI PMID:20935647
- IL38: located in, EXP PMID:32272059; IEA
- ILDR1: located in, EXP PMID:35595813; IEA
- ILF2 (interleukin enhancer binding factor 2): located in, EXP PMID:31212927; EXP PMID:31878072; IEA
- ILF3: located in, IDA PMID:21123651; EXP PMID:28625552; IEA
- ILK: is active in, IBA | located in, IDA PMID:17420447; IEA
- ILRUN: located in, EXP PMID:25736925; IDA PMID:29802199; IEA
- IMPA1: is active in, IBA | located in, IDA PMID:1377913; IDA PMID:17068342; IEA
- IMPA2: is active in, IBA | located in, IDA PMID:17068342; IEA
- IMPDH1 (inosine monophosphate dehydrogenase 1): is active in, IBA | located in, IDA PMID:14766016; IEA
- IMPDH2: is active in, IBA | located in, IDA PMID:14766016; IEA
- INAVA: located in, IMP PMID:28436939; IEA
- INCA1: is active in, IBA | located in, IDA PMID:18756329; IEA
- INKA1: located in, IDA PMID:26607847; IEA
- INO80: located in, EXP PMID:20237820; IEA
- INPP4A (inositol polyphosphate-4-phosphatase type I A): located in, IDA PMID:30071275; IEA
- INPP5D: is active in, IDA PMID:10822173 | located in, IEA
- INPP5J: located in, IDA PMID:12536145; IEA
- INPP5K: located in, EXP PMID:10753883; ISS; IEA
- INSC (INSC spindle orientation adaptor protein): located in, EXP PMID:22074847; IEA
- INTS11: located in, IDA PMID:23904267; IDA PMID:29471365; EXP PMID:36454007; EXP PMID:39032489; 1 more
- INTS13: located in, IDA PMID:23097494; IDA PMID:23904267; ISS; IEA
- INTS2: located in, IDA PMID:23904267; IEA
- INTS3: is active in, IBA | located in, IDA PMID:23904267; IEA
- INTS4: located in, IDA PMID:29471365; IEA
- INTS5: located in, IDA PMID:23904267; IEA
- INTS7: located in, IDA PMID:23904267; IDA PMID:29471365; IEA
- INTS9: located in, IDA PMID:29471365; EXP PMID:39032489; EXP PMID:39032490; IEA
- IP6K3: is active in, IBA | located in, IDA PMID:11502751; IEA
- IPO4: is active in, IDA PMID:30177573; IBA | located in, EXP PMID:16207705; EXP PMID:17682055; IEA
- IPO5 (importin 5): is active in, IBA | located in, TAS PMID:9114010; ISS; IEA
- IPO9: located in, IDA PMID:11823430; IEA
- IQCJ-SCHIP1: located in, EXP PMID:17045569; IEA
- IQGAP1: located in, EXP PMID:20883816; IDA PMID:25554515; IDA PMID:29033352; IEA
- IQGAP2: located in, IDA (part of platelet) PMID:12515716
- IQSEC1: located in, EXP PMID:11226253; IEA
- IRAK1: is active in, IC PMID:14625308; IBA | located in, IEA
- IRAK2: is active in, IC PMID:17878161; IBA
- IRAK3: is active in, IBA | located in, IDA PMID:17379480; EXP PMID:29686383; IEA
- IRAK4: is active in, IC PMID:20485341; IBA | located in, IEA
- IREB2: located in, NAS PMID:7983023; IEA
- IRF3: is active in, IDA PMID:9566918 | located in, EXP PMID:10805757; IDA PMID:17079289; IDA PMID:18818105; IGI with IL32 (part of T cell) PMID:23729669; 7 more
- IRF4: located in, IMP PMID:36917008; IEA
- IRF5: located in, EXP PMID:12138184; EXP PMID:15556946; EXP PMID:15695821; IDA PMID:22412986; 2 more
- IRF6: located in, IDA PMID:16049006; IDA PMID:18212048; IEA
- IRF7: located in, IDA PMID:19176627; IGI with IL32 (part of T cell) PMID:23729669; TAS PMID:9786932; IEA
- IRF8: located in, IDA PMID:25122610; IEA
- IRF9: located in, TAS PMID:1630447; IEA
- IRS1: located in, TAS PMID:1648180; EXP PMID:19639489; ISS; IEA
- IRS2: is active in, IDA PMID:28320862
- ISCU: is active in, IBA | located in, IDA; IDA PMID:11060020; IEA
- ISG15: is active in, IC PMID:24257616; NAS PMID:27534820 | located in, EXP PMID:22859821; EXP PMID:39465252; IEA
- ISG20: located in, IDA PMID:16514659; IDA PMID:21036379; EXP PMID:31600344; IEA
- ISL1 (ISL LIM homeobox 1): located in, NAS PMID:7907017; IEA
- ISOC2: is active in, IBA | located in, IDA PMID:17658461; IEA
- ITCH: is active in, IBA | located in, EXP PMID:14602072; IEA
- ITGB1: located in, IDA (part of platelet) PMID:16803572
- ITGB1BP1: located in, IDA PMID:11919189; IDA PMID:12473654; IDA PMID:15703214; IEA
- ITGB3BP: located in, TAS PMID:7593198; IEA
- ITPA: located in, EXP PMID:11278832; IEA
- ITPKB: is active in, IBA | located in, IDA PMID:12747803; IEA
- ITPKC: is active in, IBA | located in, IDA PMID:12747803; IEA
- ITSN1: is active in, IBA | located in, EXP PMID:29599122; IDA PMID:29599122; IEA
- IVL: located in, IDA PMID:16639001; IEA
- JADE1: located in, IDA PMID:12169691; EXP PMID:15502158; IEA
- JAK1: is active in, IC PMID:7532278 | located in, IDA PMID:10502458
- JAK2: located in, IDA PMID:10502458; IEA
- JMJD4: is active in, IBA | located in, IDA PMID:24486019; IEA
- JMJD6: is active in, IBA | located in, EXP PMID:21060799; IDA PMID:24498420; IEA
- JMJD7: is active in, IBA | located in, IDA PMID:29915238; IEA
- JMJD8: located in, IDA PMID:27199445; IEA
- JPT1 (Jupiter microtubule associated homolog 1): located in, EXP PMID:25169422; IEA
- JPT2: located in, IDA PMID:15094197; EXP PMID:33758062; IEA
- JTB: is active in, IBA | located in, IDA PMID:21225229; IEA
- JUP: is active in, IBA | located in, IMP PMID:14661054; ISS; IEA
- KANK1: is active in, IBA | located in, IDA PMID:12133830; EXP PMID:16968744; IDA PMID:16968744; EXP PMID:25961457; 1 more
- KANK2: is active in, IBA | located in, IDA PMID:17476305; EXP PMID:17996375; EXP PMID:22371500; IDA PMID:25961457; 1 more
- KANK4: is active in, IBA | located in, EXP PMID:17996375; IDA PMID:25961457; IEA
- KARS1: is active in, IBA | located in, EXP PMID:15220430; NAS PMID:32644155; IEA
- KAT2B: is active in, IDA PMID:39881208 | located in, EXP PMID:20940255; IEA
- KAT5: located in, IDA PMID:25301942; EXP PMID:37478852; IEA
- KATNA1: is active in, IBA | located in, EXP PMID:10751153; IDA PMID:19261606; IDA PMID:26929214; EXP PMID:9658175; 1 more
- KATNAL1 (katanin catalytic subunit A1 like 1): is active in, IBA | located in, IDA PMID:26929214; IEA
- KATNAL2: is active in, IBA | located in, IDA PMID:26929214; IEA
- KATNB1: located in, IDA PMID:10751153; IDA PMID:26929214; EXP PMID:9658175; IEA
- KBTBD2: is active in, IBA | located in, IDA PMID:27708159
- KBTBD6: is active in, IBA | located in, IDA PMID:25684205; IEA
- KCMF1: is active in, IDA PMID:38297121; IBA | located in, IEA
- KCNAB1: located in, EXP PMID:17540341; IEA
- KCNE3: located in, IDA PMID:12954870; IEA
- KCNG3: located in, EXP PMID:12060745; IEA
- KCNIP1: located in, IDA PMID:10676964; IEA
- KCNIP2: located in, IDA PMID:11287421
- KCNIP3 (potassium voltage-gated channel interacting protein 3): located in, EXP PMID:18957440; IEA
- KCNIP4: located in, IDA PMID:11847232; EXP PMID:23576435; IEA
- KCNQ1 (potassium voltage-gated channel subfamily Q member 1): is active in, IEA | located in, IDA PMID:25037568
- KCTD10: is active in, IDA PMID:30404837
- KCTD17: is active in, IBA | located in, IDA PMID:25983243; IEA
- KCTD5: is active in, IBA | located in, EXP PMID:18573101; IEA
- KCTD7: located in, IDA PMID:22748208; IEA
- KEAP1 (kelch like ECH associated protein 1): is active in, IBA | located in, EXP PMID:14585973; EXP PMID:15379550; IDA PMID:15601839; EXP PMID:15657435; 2 more
- KHDC3L: located in, IDA PMID:25542835; ISS; IEA
- KHDC4: located in, IDA PMID:19641227; IDA PMID:23144703; IEA
- KHDRBS1: located in, IDA PMID:29496907; IEA
- KIF11 (kinesin family member 11): located in, EXP PMID:19001501; EXP PMID:23857769; IEA
- KIF12: is active in, IC PMID:39920308; IBA
- KIF13B: is active in, IBA | located in, IDA PMID:10859302; IEA
- KIF14: is active in, IBA | located in, EXP PMID:16648480; IEA
- KIF16B: is active in, IBA | located in, IDA PMID:18445686; IEA
- KIF18A: is active in, IBA | located in, IDA PMID:17006958; IDA PMID:18680169; IEA
- KIF18B: is active in, IBA | located in, IDA PMID:20600703; IEA
- KIF20B: is active in, IBA | located in, IDA (existence overlaps mitotic M phase) PMID:8885239
- KIF2A: is active in, IBA | located in, IDA PMID:26323690; IEA
- KIF4A: located in, EXP PMID:11736643; TAS PMID:7929562; IEA
- KIN: located in, EXP PMID:11880372; EXP PMID:12359749; EXP PMID:12754299; EXP PMID:12853634; 2 more
- KIT: located in, EXP PMID:20601678; IEA
- KITLG: located in, IDA PMID:26522471; IEA
- KLHDC1: is active in, IDA PMID:16964437
- KLHDC10 (kelch domain containing 10): is active in, IDA PMID:23102700 | located in, IEA
- KLHDC3: is active in, IBA | located in, IDA PMID:12606021; IEA
- KLHDC8B: located in, EXP PMID:19706467; IDA PMID:20107318; IEA
- KLHL1: is active in, IBA | located in, IDA PMID:10888605
- KLHL20: is active in, IBA | located in, IDA PMID:20389280
- KLHL22: is active in, IC PMID:36394357 | located in, IDA PMID:23455478
- KLHL24 (kelch like family member 24): is active in, IBA | located in, IDA PMID:27889062; ISS; IEA
- KLHL31: is active in, IBA | located in, IDA PMID:18719355; IEA
- KLHL41: is active in, IBA | located in, IDA PMID:19424503; IEA
- KLHL5: is active in, IBA | located in, NAS PMID:14672410
- KLHL6: is active in, IDA PMID:38630892; IBA | located in, IEA
- KLHL7: is active in, IBA | located in, EXP PMID:27392078; IEA
- KLK13: located in, IDA PMID:12642628
- KLK6: located in, IDA PMID:11668196; IEA
- KLK8: located in, IDA PMID:17761692; IEA
- KMT2E: located in, EXP PMID:23958951; IEA
- KPNA1: located in, EXP PMID:7604027; TAS PMID:7754385; EXP PMID:7892216; IEA
- KPNA2: is active in, IDA PMID:7604027 | located in, EXP PMID:30814284; TAS PMID:7754385; EXP PMID:9020106; IEA
- KPNA4: is active in, IDA PMID:7604027 | located in, IEA
- KPNB1: is active in, IDA PMID:11891849; ISS; IBA | located in, TAS PMID:7615630; IEA
- KRAS: located in, IDA PMID:23524970; IDA PMID:23698361; IEA
- KRR1: located in, EXP PMID:7724608; IEA
- KRT1: located in, IDA PMID:32179842; IEA
- KRT10: located in, IDA (part of keratinocyte) PMID:22170488; IDA PMID:32179842; IEA
- KRT14: located in, IDA PMID:11724817; IDA PMID:20346438; EXP PMID:31995743; IDA PMID:32179842; 1 more
- KRT18: located in, IDA PMID:16424149; IDA PMID:20346438; ISS; IEA
- KRT2: located in, IDA PMID:32179842; IEA
- KRT20: located in, IDA PMID:10973561; IEA
- KRT5: located in, IDA PMID:20128788; IDA (part of keratinocyte) PMID:22170488; ISS; IEA
- KRT7: located in, IDA PMID:2459129; IEA
- KRT74 (keratin 74): located in, IDA PMID:20346438
- KRT8: located in, EXP PMID:10973561; IDA PMID:15846844; IDA PMID:19188445; IEA
- KRT80: located in, IDA (part of epithelial cell; part of vagina) PMID:20843789; IDA (part of hair follicle) PMID:20843789
- KRT82: located in, IDA PMID:35145093; IEA
- KSR1: is active in, IBA | located in, EXP PMID:20679487; IEA
- L1RE1: located in, IDA PMID:16183655; EXP PMID:27428332; IEA
- LAGE3: located in, IDA PMID:28805828; IEA
- LAMP1: located in, IDA PMID:21266579
- LANCL1: located in, EXP PMID:15811525; IEA
- LANCL2: located in, EXP PMID:12566319; IEA
- LARP1: located in, IDA PMID:20430826; IDA PMID:24532714; EXP PMID:28650797; IDA PMID:28673543; 1 more
- LARP6: located in, IDA PMID:20603131; IMP PMID:21746880; IDA PMID:22190748; IEA
- LARS1: located in, IDA PMID:22424946; NAS PMID:32644155; IEA
- LASP1: located in, IDA PMID:25468996; IEA
- LATS1: is active in, IDA PMID:35429439
- LATS2: is active in, IDA PMID:17974916; IDA PMID:35429439 | located in, IEA
- LBH: located in, IDA PMID:17390236; IEA
- LBR: located in, IDA PMID:21327084; IEA
- LCE1D: located in, IDA PMID:11698679
- LCK: is active in, IDA (part of T cell) PMID:38614099; IDA PMID:38614099
- LCMT2: located in, TAS; IEA
- LCP1: is active in, IBA | located in, IDA PMID:16636079; NAS PMID:2378651
- LDHAL6A: located in, IDA PMID:18351441; IEA
- LDHAL6B: located in, IDA PMID:18351441; IEA
- LDHB: located in, TAS PMID:16130169; IEA
- LECT2 (leukocyte cell derived chemotaxin 2): located in, TAS PMID:9266841; IEA
- LEF1: located in, IDA PMID:19402906; IDA PMID:23001182
- LGALS1: located in, TAS PMID:16130169; EXP PMID:32272059; IEA
- LGALS13: located in, IDA PMID:29343868; IEA
- LGALS3: is active in, IBA | located in, IDA PMID:14961764; IDA PMID:22761016; EXP PMID:32272059; IDA (part of notochordal cell) PMID:9447709; 1 more
- LGALS8: is active in, IBA | located in, IDA PMID:19268462
- LGALS9: located in, IDA (part of placental amniotic mesenchymal stromal cell; part of cytotrophoblast; part of obsolete decidual cell) PMID:23242525; IEA
- LGMN: is active in, IBA | located in, IDA PMID:18377911
- LIAT1: located in, EXP PMID:33443146; IEA
- LILRB1: located in, IDA (part of naive T cell) PMID:15585844
- LILRB2: located in, IDA PMID:19124746
- LIMD1: located in, IDA PMID:15542589; IDA PMID:18439753; IEA
- LIMD2: located in, EXP PMID:24590809; IEA
- LIMK1: is active in, IBA | located in, IDA PMID:17512523; EXP PMID:21682918; IEA
- LIMK2: is active in, IBA | located in, TAS PMID:8537403; TAS PMID:8954941; IEA
- LIN28A: is active in, IBA | located in, IDA PMID:18604195; EXP PMID:18951094; IDA PMID:20014101; IDA PMID:21247876; 2 more
- LIN28B: is active in, IBA | located in, EXP PMID:16971064; IEA
- LIN7C: located in, IDA (part of bladder urothelial cell; existence overlaps cell population proliferation) PMID:23201090
- LINC02914: located in, EXP PMID:28891297; IEA
- LITAF: located in, EXP PMID:15793005; IEA
- LLGL1: is active in, IBA | located in, IDA PMID:7542763
- LLGL2 (LLGL scribble cell polarity complex component 2): is active in, IBA | located in, IDA PMID:15632202; IEA
- LMLN (leishmanolysin like peptidase): is active in, IBA | located in, EXP PMID:15557119; IEA
- LMO3: located in, IDA (part of adipocyte) PMID:23823477
- LMO7: located in, IDA PMID:17067998; TAS PMID:9826547
- LMOD3: located in, IDA (part of myotube) PMID:25250574; IEA
- LORICRIN (loricrin cornified envelope precursor protein): is active in, IBA | located in, IDA PMID:11698679; IEA
- LOXL3: located in, EXP PMID:17018530; IDA PMID:28065600; IEA
- LPGAT1 (lysophosphatidylglycerol acyltransferase 1): located in, IDA PMID:10942595
- LPXN: located in, IDA PMID:17640867; IDA PMID:18451096; IDA PMID:18497331; IEA
- LRATD1: located in, EXP PMID:16820875; IEA
- LRATD2: located in, IDA PMID:12477722; IDA PMID:25468996; IEA
- LRCH1 (leucine rich repeats and calponin homology domain containing 1): is active in, IBA | located in, IMP PMID:28028151; IEA
- LRCH3: located in, IC PMID:29467281; IEA
- LRP1: located in, EXP PMID:12888553; IEA
- LRRC14: is active in, IBA | located in, IDA PMID:27426725; IEA
- LRRC23 (leucine rich repeat containing 23): located in, IDA PMID:31429579; IEA
- LRRC25: located in, EXP PMID:29044191; IEA
- LRRC7: located in, EXP PMID:11729199; IEA
- LRRC8B: is active in, IBA | located in, IDA PMID:24790029
- LRRC8C: is active in, IBA | located in, IDA PMID:24790029
- LRRC8D: is active in, IBA | located in, IDA PMID:24790029
- LRRC8E (leucine rich repeat containing 8 VRAC subunit E): is active in, IBA | located in, IDA PMID:24790029
- LRRC9: located in, IDA PMID:28891297
- LRRFIP1: located in, TAS PMID:9671805; IEA
- LRRK2 (leucine rich repeat kinase 2): located in, IDA PMID:16321986; IDA PMID:16352719; IDA PMID:19625296; IMP PMID:26014385; 1 more
- LRSAM1 (leucine rich repeat and sterile alpha motif containing 1): located in, IDA PMID:15256501; IDA PMID:18077552; EXP PMID:27615052; IEA
- LRTOMT: located in, EXP PMID:28504928; IEA
- LSG1: located in, EXP PMID:16209721; IEA
- LSM1: located in, IDA PMID:18559850; IPI PMID:19628699; IEA
- LSM12: located in, IDA PMID:34362892; IEA
- LSM14A: located in, IDA PMID:16484376; IDA PMID:17074753; IEA
- LSM2: located in, IDA PMID:12515382; IPI PMID:19628699
- LSM3: located in, IPI PMID:19628699; IEA
- LSM4: located in, IPI PMID:19628699
- LSM5: located in, IDA PMID:12515382; IPI PMID:19628699
- LSM6: located in, IDA PMID:12515382; IPI PMID:19628699; IEA
- LSM7: located in, IPI PMID:19628699
- LST1: located in, IDA PMID:11478849
- LTA4H: located in, EXP PMID:6490615; IEA
- LTF: located in, IMP PMID:25193851; IEA
- LTV1: located in, EXP PMID:34999892; IEA
- LURAP1: located in, IDA PMID:21048106; IEA
- LUZP4: located in, EXP PMID:25662211; IEA
- LY6K: located in, EXP PMID:18089789; IEA
- LYAR: located in, EXP PMID:24990247; IEA
- LYPD6: located in, EXP PMID:19653121; IEA
- LYPLA1: located in, IDA PMID:19439193; IEA
- LYPLA2: located in, EXP PMID:25301951; IDA PMID:25468996; IEA
- MAB21L2: located in, IDA PMID:25719200; IEA
- MACF1: is active in, IBA | located in, IDA PMID:10559237; IDA PMID:15265687; IDA PMID:16076900; IEA
- MACIR: located in, IDA PMID:22085962; IDA PMID:30659109; IEA
- MAD1L1: located in, EXP PMID:19010891; IDA PMID:19010891; IEA
- MAD2L1 (mitotic arrest deficient 2 like 1): located in, EXP PMID:19010891; IEA
- MAD2L1BP (MAD2L1 binding protein): located in, IDA PMID:10942595
- MAD2L2: located in, EXP PMID:11717438; EXP PMID:17719540; IEA
- MADD: located in, TAS PMID:8988362; IEA
- MAF1: located in, IEA | part of, IDA PMID:20233713
- MAGEA1: located in, IDA PMID:15316101; IEA
- MAGEC1: located in, IDA PMID:31429579; IEA
- MAGI1: is active in, IBA | located in, IDA PMID:16464232; IDA PMID:20298433; IEA
- MAGI2: is active in, IBA | located in, IDA PMID:11526121; IEA
- MAGOH: located in, EXP PMID:19324961; IEA
- MALT1: located in, IDA PMID:16123224
- MAN2C1: located in, EXP PMID:16848760; IEA
- MAP1A (microtubule associated protein 1A): located in, ISS (part of cerebellar neuron; existence overlaps neuron development)
- MAP2: located in, ISS (part of cerebellar neuron; existence overlaps neuron development); IEA
- MAP2K1: located in, EXP PMID:10409742; EXP PMID:17101779; IEA
- MAP2K2: located in, EXP PMID:10409742; IEA
- MAP2K3 (mitogen-activated protein kinase kinase 3): is active in, TAS PMID:8622669
- MAP2K6: is active in, TAS PMID:9768359 | located in, IEA
- MAP3K10: is active in, IBA | located in, IDA PMID:18455992
- MAP3K12: is active in, IBA | located in, TAS PMID:8663324; ISS; IEA
- MAP3K13: is active in, IBA | located in, IDA PMID:9353328; IEA
- MAP3K20: is active in, IDA PMID:15684425; IDA PMID:32610081 | located in, EXP PMID:15684425; ISS; IEA
- MAP3K4: located in, IDA PMID:9827804; IEA
- MAP3K5: located in, IDA PMID:26095851; IEA
- MAP3K7: is active in, IDA PMID:12242293; IC PMID:19675569; IC PMID:34871740 | located in, IEA
- MAP3K8: is active in, IDA PMID:1833717 | located in, EXP PMID:8226782; IEA
- MAP4K4: is active in, IDA PMID:26437443; IBA | located in, IDA PMID:14966141; IEA
- MAP4K5 (mitogen-activated protein kinase kinase kinase kinase 5): is active in, IBA | located in, IDA PMID:9038372; IEA
- MAP9: located in, IDA (existence overlaps interphase) PMID:16049101; IEA
- MAPK1: is active in, IBA | located in, HDA PMID:16791210; IDA PMID:18794356; IDA PMID:32721402; ISS (existence overlaps mitotic interphase); 1 more
- MAPK14: is active in, IBA | located in, EXP PMID:7535770; ISS; IEA
- MAPK15 (mitogen-activated protein kinase 15): is active in, IBA | located in, IDA PMID:20638370; IDA PMID:21190936; IEA
- MAPK3: is active in, IDA PMID:37208329; IBA | located in, ISS; IEA
- MAPK7: is active in, IBA | located in, IDA PMID:22869143; IEA
- MAPK8: is active in, ISS (part of white adipocyte); IBA | located in, IEA
- MAPK8IP1 (mitogen-activated protein kinase 8 interacting protein 1): is active in, IBA | located in, IDA PMID:10574993; IEA
- MAPK8IP2: is active in, IBA | located in, IDA PMID:10490659; IEA
- MAPK9: is active in, IDA (part of keratinocyte) PMID:27830702; IBA; IEA | located in, EXP PMID:19675674; IEA
- MAPKAP1: is active in, IDA PMID:26263164; IBA | located in, EXP PMID:26263164; IEA
- MAPKAPK2: is active in, IBA | located in, IDA PMID:20932473; IEA
- MAPKAPK3: is active in, IBA | located in, EXP PMID:26744326; IEA
- MAPKBP1: is active in, IBA | located in, EXP PMID:22700971; IDA PMID:28089251; IEA
- MAPRE1: located in, IDA PMID:25225338
- MAPRE2: located in, HDA PMID:16791210
- MAPRE3: located in, IEA; ISS PMID:17310996
- MAPT: located in, IDA PMID:23666762; IMP PMID:26014385; IMP PMID:27044754; IDA PMID:27356871; 1 more
- MARCHF2: located in, IDA PMID:32935379; IEA
- MARCHF7: located in, EXP PMID:37632749; IEA
- MARCKS: is active in, IBA | located in, EXP PMID:2034276; IEA
- MARCO: located in, ISS (part of astrocyte; part of microglial cell); IEA
- MARK1: is active in, IBA | located in, IDA PMID:23666762; ISS; IEA
- MARK2: is active in, IBA | located in, IDA PMID:23666762; IEA
- MARK3: is active in, IBA | located in, IDA PMID:23666762; NAS PMID:9543386; IEA
- MARK4: is active in, IBA | located in, IDA PMID:23666762; IEA
- MARS1: located in, IDA PMID:10791971; IDA PMID:22424946; NAS PMID:32644155
- MARVELD2 (MARVEL domain containing 2): located in, IDA (part of epithelial cell of pancreas) PMID:23073616
- MBIP: located in, EXP PMID:10801814; EXP PMID:26705305; IEA
- MBLAC1: located in, IDA PMID:30507380
- MBNL1: is active in, IBA | located in, IDA PMID:10970838; EXP PMID:18335541; IEA
- MBNL2: is active in, IBA | located in, EXP PMID:16273094; IEA
- MBTPS2: is active in, IBA | located in, IDA PMID:19361614; IEA
- MCC: is active in, IBA | located in, IDA PMID:18591935; IDA PMID:24824780; IEA | part of, IDA PMID:18591935
- MCF2L (MCF.2 cell line derived transforming sequence like): is active in, IBA | located in, EXP PMID:15157669; IDA PMID:15157669; IEA
- MCL1: located in, TAS PMID:10837489; IEA
- MCM2: located in, IDA PMID:26196677
- MCM3AP: is active in, IBA | located in, EXP PMID:12226073; EXP PMID:21195085; IEA
- MCM8: located in, EXP PMID:36355348; IEA
- MCRIP1: located in, IDA PMID:26184334
- MCRIP2: located in, IDA PMID:26184334
- MCRS1: located in, IDA PMID:16571602; EXP PMID:30785839; TAS PMID:9765390; IEA
- MCTS1: is active in, IDA PMID:16982740 | located in, EXP PMID:11709712; IEA
- MDFI: located in, TAS PMID:8797820; IEA
- MDFIC: is active in, IBA | located in, IDA PMID:10671520; EXP PMID:12944466; EXP PMID:16260749; IDA PMID:16260749; 2 more
- MDH1: located in, IDA PMID:34547241
- MDM2: is active in, IBA | located in, IMP PMID:15314173; IMP PMID:21726810; IDA PMID:30879903; EXP PMID:36897777; 1 more
- MDM4: located in, EXP PMID:36897777; IEA
- MDN1: located in, EXP PMID:26601951; IEA
- ME1: located in, IDA PMID:34547241; EXP PMID:8187880; IEA
- MEAK7: located in, IDA PMID:24223779; IEA
- MECOM: located in, EXP PMID:22939622; IEA
- MED22: located in, TAS PMID:8586415
- MEDAG: is active in, IBA | located in, IDA PMID:22510272; IEA
- MEF2C: located in, IDA PMID:8455629
- MEFV: is active in, IBA | located in, EXP PMID:10666224; EXP PMID:11498534; EXP PMID:18577712; EXP PMID:19584923; 2 more
- MEIOB: located in, IDA PMID:36331299; ISS; IEA
- MEN1: located in, IDA PMID:11500056; IEA
- MEOX2: located in, IDA PMID:16335786
- MERTK: located in, IDA (part of retinal pigment epithelial cell) PMID:18395422; IDA (part of retinal pigment epithelial cell) PMID:19204785
- METAP1: located in, TAS PMID:14532271; IEA
- METAP2: is active in, IBA | located in, IDA PMID:15102683; IEA
- METTL13: located in, EXP PMID:27659353; ISS; IEA
- METTL16: located in, IDA PMID:31940410; IEA
- METTL21A: located in, EXP PMID:23349634; IEA
- METTL21C: located in, IDA PMID:32611769; IEA
- METTL23: is active in, IBA | located in, IDA PMID:23349634; IDA PMID:24501276; IEA
- METTL2A: located in, IDA PMID:34268557; IEA
- METTL2B: located in, IDA PMID:34268557; IEA
- METTL3: located in, EXP PMID:27117702; IEA
- METTL5: located in, IDA PMID:34948388
- METTL6: located in, IDA PMID:34268557; IEA
- MFAP3L: located in, IDA PMID:24735981; IEA
- MFHAS1: located in, IDA PMID:24286120; IDA PMID:28471450; IEA
- MFN1: located in, EXP PMID:11751411; IEA
- MGRN1: located in, IDA PMID:17229889; IDA PMID:19737927
- MICA: located in, EXP PMID:10363723; EXP PMID:18287244; EXP PMID:8901601; IEA
- MICAL1: located in, IDA PMID:11827972; IDA PMID:24440334; EXP PMID:32344433; IEA
- MICAL3: located in, EXP PMID:15694364; IEA
- MID2: located in, EXP PMID:35266954; IEA
- MIDN: located in, IDA PMID:24187134
- MIER2: located in, IDA PMID:28046085
- MIF: located in, EXP PMID:11089976; EXP PMID:19454686; IDA (part of chondrocyte) PMID:24569872; IEA
- MIF4GD: located in, NAS PMID:23286197; IEA
- MINK1: is active in, IBA | located in, IDA PMID:18930710; IEA
- MIR138-1: located in, IDA PMID:25336585
- MIR155HG (MIR155 host gene): located in, IDA PMID:32671205; IEA
- MIR181D: located in, IDA PMID:25336585
- MIR21 (microRNA 21): located in, IDA (part of fibroblast; part of zone of skin) PMID:23657402
- MIR29A: located in, IDA PMID:17204650
- MIR29B1 (microRNA 29b-1): located in, IDA PMID:17204650
- MIR638: located in, IDA (part of aortic smooth muscle cell) PMID:23554459
- MIR9-1 (microRNA 9-1): located in, IDA PMID:23985560
- MIR92A1: located in, IDA PMID:25336585
- MIRLET7C: located in, IDA PMID:25336585
- MIRLET7I: located in, IDA (part of T cell) PMID:25336585
- MITF (melanocyte inducing transcription factor): located in, IDA PMID:16822840; IDA PMID:28842328; IDA PMID:36608670; IEA
- MKKS: is active in, IBA | located in, IDA PMID:28753627
- MKLN1 (muskelin 1): is active in, IBA | located in, IDA PMID:17467196; IEA
- MKS1: located in, IDA PMID:17185389
- MLC1 (modulator of VRAC current 1): located in, IDA (part of kidney epithelial cell) PMID:15892299
- MLKL: is active in, IBA | located in, IDA PMID:24316671; IEA
- MLX (MAX dimerization protein MLX): located in, IDA PMID:10918583; IEA
- MLXIP: located in, EXP PMID:12446771; EXP PMID:16782875; IEA
- MLXIPL: located in, ISS; IEA; ISS PMID:11230181
- MLYCD: located in, EXP PMID:10417274; IDA PMID:10455107; IEA
- MMAA: is active in, IBA | located in, IDA PMID:28943303; IEA
- MMACHC: is active in, IBA | located in, IDA PMID:23270877
- MMADHC: located in, IDA PMID:23270877; IEA
- MME (membrane metalloendopeptidase): located in, IDA PMID:20876573; IDA (part of epithelial cell of proximal tubule; part of kidney mesenchyme) PMID:22272689
- MMP12 (matrix metallopeptidase 12): located in, IDA PMID:24784232
- MMP14: colocalizes with, IDA PMID:22065321 | located in, IEA
- MMP3: located in, EXP PMID:35940311; IEA
- MMS19: located in, IDA PMID:20797633; IDA PMID:22678361; NAS PMID:23585563
- MMUT: is active in, IBA | located in, IDA PMID:28943303; IEA
- MOB1A: is active in, IDA PMID:18328708; IBA
- MOB1B (MOB kinase activator 1B): is active in, IDA PMID:18328708; IBA | located in, IDA PMID:15067004; IEA
- MOCS1: located in, EXP PMID:31996372; IEA
- MOK: is active in, IBA | located in, TAS PMID:10421840; ISS; IEA
- MON1B: located in, IDA PMID:21509660
- MORC2: located in, IDA PMID:23260667
- MORN4: located in, IDA PMID:25822849; IEA
- MOS: is active in, IBA | located in, IMP PMID:35670744; IEA
- MPDZ: is active in, IBA | located in, IDA PMID:15364909
- MPHOSPH8: located in, IDA (existence overlaps mitotic M phase) PMID:8885239
- MPLKIP: located in, IDA PMID:17310276; IEA
- MPP7: located in, EXP PMID:26481050; IEA
- MRAS: located in, IPI PMID:35831509
- MRE11: located in, IDA PMID:25468996
- MRPS27: located in, IDA PMID:28714366; IEA
- MRTFA: located in, IDA PMID:14970199; EXP PMID:24440334; IEA
- MRTO4: located in, EXP PMID:20083226; IEA
- MSMP: is active in, IBA | located in, IDA (part of prostate epithelium) PMID:17338636
- MSN: located in, HDA PMID:16791210
- MSRA: is active in, IBA | located in, EXP PMID:16364291; IDA PMID:16364291; IEA
- MSTO1: is active in, IBA | located in, IDA; EXP PMID:28544275; EXP PMID:28554942; IEA
- MT-ND4: located in, IDA PMID:37198654; IEA
- MT-RNR2: located in, EXP PMID:11371646; EXP PMID:12670303; IDA PMID:15661735; EXP PMID:15661737; 3 more
- MT1E: is active in, IBA | located in, IDA (part of epithelial cell of proximal tubule) PMID:8619255
- MT1F: is active in, IBA | located in, IDA (part of epithelial cell of proximal tubule) PMID:8619255
- MT1G: is active in, IBA | located in, IDA PMID:3403543
- MT1X: is active in, IBA | located in, IDA (part of epithelial cell of proximal tubule) PMID:8619255
- MT3: is active in, IBA | located in, IDA (part of astrocyte of the cerebral cortex; part of parietal epithelial cell; part of kidney proximal convoluted tubule epithelial cell) PMID:10355541
- MTA1: located in, EXP PMID:12167865; EXP PMID:15077195; EXP PMID:16617102; IDA PMID:24970816; 1 more
- MTDH: located in, IDA PMID:19648967
- MTF2: located in, IDA (part of epithelial cell of proximal tubule) PMID:8619255
- MTHFS (methenyltetrahydrofolate synthetase): is active in, IBA | located in, IDA (part of liver) PMID:7766710; IEA
- MTM1: is active in, IBA | located in, IDA PMID:10900271; EXP PMID:11001925; IDA PMID:12118066; IDA PMID:12217958; 2 more
- MTMR1: is active in, IBA | located in, IDA PMID:16787938; ISS; IEA
- MTMR10: is active in, IBA | located in, IDA PMID:16787938
- MTMR11: is active in, IBA | located in, IDA PMID:16787938
- MTMR12: is active in, IBA | located in, EXP PMID:12847286; IDA PMID:16787938; IEA
- MTMR14: located in, EXP PMID:17008356; IEA
- MTMR2: is active in, IBA | located in, EXP PMID:11733541; EXP PMID:12668758; IDA PMID:12837694; EXP PMID:15998640; 1 more
- MTMR3: is active in, IBA | located in, IDA PMID:10733931; IDA PMID:11676921; IDA PMID:16787938
- MTMR6: is active in, IBA | located in, IDA; IDA PMID:16787938; EXP PMID:19038970; IEA
- MTMR7: is active in, IBA | located in, IDA PMID:16787938; IEA
- MTMR8: is active in, IBA | located in, IDA PMID:16787938

GO term: cytoplasm
The contents of a cell excluding the plasma membrane and nucleus, but including other subcellular structures.
Identifier: GO:0005737
Parent terms: is a cellular anatomical structure; part of intracellular anatomical structure
Child terms with annotated genes: cytoplasmic ubiquitin ligase complex (13); protein phosphatase type 1 complex (23); cytoplasmic exosome (RNase complex) (14); cytoplasmic cyclin-dependent protein kinase holoenzyme complex (2); phagophore assembly site (36); polkadots (2); mitochondrion (1761); vacuole (912); endoplasmic reticulum (2141); endoplasmic reticulum-Golgi intermediate compartment (140); Golgi apparatus (1578); cytosol (5163); eukaryotic translation initiation factor 2 complex (5); eukaryotic translation initiation factor 2B complex (5); eukaryotic translation initiation factor 3 complex (16); eukaryotic translation elongation factor 1 complex (5); nascent polypeptide-associated complex (5); cytoplasmic microtubule (121); neurofilament (12); cell cortex (325); acetolactate synthase complex (1); phosphorylase kinase complex (5); protein farnesyltransferase complex (2); Rab-protein geranylgeranyltransferase complex (4); phenylalanine-tRNA ligase complex (2); eukaryotic translation initiation factor 4F complex (13); sarcoplasm (87); glutamate-cysteine ligase complex (2); translation release factor complex (3); membrane coat (96); SNARE complex (46); SCAR complex (11); PAN complex (2); cytoplasmic vesicle (2624); N-terminal protein acetyltransferase complex (10); G-protein beta/gamma-subunit complex (2); mitochondrial cloud (1); Atg12-Atg5-Atg16 complex (6); proteasome storage granule (19); methylosome (14); pICln-Sm protein complex (6); SMN-Sm protein complex (18); Scrib-APC-beta-catenin complex (2); keratohyalin granule (4); cytoplasmic ribonucleoprotein granule (249); UFD1-NPL4 complex (2); microbody (149); glycogen granule (4); RAVE complex (4); contractile muscle fiber (251); multi-eIF complex (2); translation initiation ternary complex (1); tricarboxylic acid cycle heteromeric enzyme complex (14); electron transfer flavoprotein complex (2); pyruvate dehydrogenase (lipoamide) phosphatase complex (2); perinuclear region of cytoplasm (754); signal recognition particle (162); Ski complex (3); germ plasm (28); phagophore (3)
